phosphoprotein phosphatase activity
Dictyostelium discoideum, Gene Ontology annotations

Catalysis of the reaction: a phosphoprotein + H2O = a protein + phosphate. Together with protein kinases, these enzymes control the state of phosphorylation of cellular proteins and thereby provide an important mechanism for regulating cellular activity.

Identifier: GO:0004721
Synonyms: phosphoprotein phosphohydrolase activity; protein phosphatase activity
Parent terms: is a phosphatase activity; is a catalytic activity, acting on a protein
Child terms with annotated genes: protein serine/threonine phosphatase activity (42); protein tyrosine phosphatase activity (38); protein tyrosine/serine/threonine phosphatase activity (11); protein tyrosine/threonine phosphatase activity (4); MAP kinase phosphatase activity (6); protein histidine phosphatase activity (1)
Aspect: molecular function
Evidence codes: IBA biological aspect of ancestor; IEA electronic annotation; IMP mutant phenotype; ISS sequence or structural similarity

Genes annotated directly (5):
- ctdspl2 (CTD small phosphatase-like protein 2): enables, IBA; IEA
- pats1 (ROCO family protein kinase): enables, ISS PMID:12529423
- mpl1 (leucine-rich repeat-containing protein): enables, IMP (has input erkB; part of chemotaxis to cAMP) PMID:18408056; IBA
- DDB_G0273199 (hypothetical protein): enables, IMP PMID:21300429; IEA
- DDB_G0273729 (hypothetical protein): enables, IMP PMID:21300429; IEA

Genes annotated directly: enables, IBA (7):
- DDB_G0286145 (dullard-like phosphatase domain containing protein)
- mpl2 (leucine-rich repeat-containing protein)
- DDB_G0271860 (hypothetical protein)
- fcpA (hypothetical protein)
- DDB_G0271350 (hypothetical protein)
- DDB_G0286143 (dullard-like phosphatase domain containing protein)
- mpl3 (leucine-rich repeat-containing protein)

Genes annotated directly: enables, IEA (10):
- DDB_G0271690 (hypothetical protein)
- DDB_G0272871 (hypothetical protein)
- DDB_G0275865 (hypothetical protein)
- DDB_G0285191 (PTP/DSP-like protein)
- DDB_G0285967 (C2 tensin-type domain-containing protein)
- DDB_G0289979 (C2 calcium/lipid-binding region-containing protein)
- DDB_G0292024 (hypothetical protein)
- DDB_G0292920 (C2 tensin-type domain-containing protein)
- ublcp1-1 (ubiquitin-like domain-containing CTD phosphatase 1)
- ublcp1-2 (ubiquitin-like domain-containing CTD phosphatase 1)

Further genes annotated to more specific terms (53):
acp1, canA, cdc25, cnrN, DDB_G0267992, DDB_G0269404, DDB_G0270176, DDB_G0271112, DDB_G0272662, DDB_G0272680, DDB_G0274153, DDB_G0275113, DDB_G0277071, DDB_G0277367, DDB_G0278311, DDB_G0278499, DDB_G0279461, DDB_G0280067, DDB_G0281845, DDB_G0281963, DDB_G0281975, DDB_G0282105, DDB_G0283157, DDB_G0283187, DDB_G0283417,
DDB_G0283851, DDB_G0283919, DDB_G0284243, DDB_G0284481, DDB_G0285449, DDB_G0285459, DDB_G0285909, DDB_G0288107, DDB_G0288707, DDB_G0288731, DDB_G0289807, DDB_G0290075, DDB_G0292880, DDB_G0292900, DDB_G0293258, DG1060, mkpA, pho2A, ppp4C, ppp6C, pppA, pppB, pten, ptpA1-1, ptpA1-2,
ptpB, ptpC, spnA
